# Pulmonary Fibrosis and/or Bone Marrow Failure Syndrome, Telomere-Related, 9

Organism: Homo sapiens
Source: Rat Genome Database disease ontology annotations
Evidence codes: IAGP association of genotype and phenotype

An autosomal dominant short telomere syndrome characterized by the development of pulmonary fibrosis or hematologic abnormalities, including leukopenia and leukemia, in adulthood. Caused by heterozygous mutation in the NOP10 gene on chromosome 15q14.

Genes annotated directly (1):
- NOP10 (NOP10 ribonucleoprotein): IAGP from ClinVar; IAGP from OMIM

Identifier: DOID:9008756
Synonyms: PFBMFT9
Parent terms: is a Pulmonary Fibrosis and/or Bone Marrow Failure Syndrome, Telomere-Related
